GO term: regulation of eating behavior
Species: Rattus norvegicus
Database: Gene Ontology annotations
Description: Any process that modulates the frequency, rate or extent of eating behavior.
Identifier: GO:1903998
Synonyms: regulation of eating behaviour
Parent terms: is a regulation of feeding behavior
Regulates: regulates eating behavior
Child terms with annotated genes: negative regulation of eating behavior (12); positive regulation of eating behavior (7)
Aspect: biological process
Evidence codes: IDA direct assay; IMP mutant phenotype; ISO sequence orthology

Genes annotated directly (5):
- Ahr (aryl hydrocarbon receptor): involved in, IDA PMID:27594096
- Dgat1 (diacylglycerol O-acyltransferase 1): involved in, IMP PMID:23449193
- Gnai1 (G protein subunit alpha i1): involved in, ISO
- Mc4r (melanocortin 4 receptor): involved in, ISO
- Slc24a4 (solute carrier family 24 member 4): acts upstream of, ISO

Further genes annotated to more specific terms (19):
Cartpt Cck Crh Fto Ghrl Ghsr Lepr Mtor Napepld Nmu Npsr1 Npy Npy2r Opn3 Oprk1 Pyy Rspo1 Sgip1 Ttc21b
